Disease: renal hypomagnesemia 7, with or without dilated cardiomyopathy
Species: Caenorhabditis elegans
Database: Alliance of Genome Resources disease annotations
Description: A hypomagnesemia characterized by renal salt wasting resulting in hypomagnesemia with secondary effects such as hypokalemia or hypocalcemia that has material basis in heterozygous mutation in the RRAGD gene on chromosome 6q15.
Identifier: DOID:0060972
Synonyms: HOMG7; RRAGD-RELATED CONDITION
Parent terms: is a autosomal dominant disease; is a primary hypomagnesemia; is a renal tubular transport disease
Evidence codes: IEA electronic annotation

Associated genes (1):
- ragc-1 (Ras-related GTP-binding protein C): implicated via orthology, IEA based on RRAGD (Hsa)
